Organism: Homo sapiens
Source: Enrichr library Rummagene transcription factors
Set type: gene sets mined from supplementary tables of open-access papers
Resource: https://rummagene.com/

Genes (23):
- ALG10 (ALG10 alpha-1,2-glucosyltransferase)
- ALG10B (ALG10 alpha-1,2-glucosyltransferase B)
- BHLHE41 (basic helix-loop-helix family member e41)
- BICD1 (BICD cargo adaptor 1)
- CAPRIN2 (caprin family member 2)
- CPNE8 (copine 8)
- DDX11 (DEAD/H-box helicase 11)
- DDX11L8 (DEAD/H-box helicase 11 like 8 (pseudogene))
- DDX12P (DEAD/H-box helicase 12, pseudogene)
- DNM1L (dynamin 1L)
- FAR2 (fatty acyl-CoA reductase 2)
- FGD4 (FYVE, RhoGEF and PH domain containing 4)
- FGFR1OP2 (FGFR1 oncogene partner 2)
- IPO8 (importin 8)
- ITPR2 (inositol 1,4,5-trisphosphate receptor type 2)
- MED21 (mediator complex subunit 21)
- MRPS35 (mitochondrial ribosomal protein S35)
- PPFIBP1 (PPFIB scaffold protein 1)
- PTHLH (parathyroid hormone like hormone)
- SINHCAF (SIN3-HDAC complex associated factor)
- SSPN (sarcospan)
- TM7SF3 (transmembrane 7 superfamily member 3)
- YARS2 (tyrosyl-tRNA synthetase 2)

Set: PMC2742312-1479-7364-3-3-221-S3.PDF-250-BHLHB3 BHLHE41
Study: PMC2742312
